GO term: ribosomal large subunit assembly
Species: Dictyostelium discoideum
Database: Gene Ontology annotations
Description: The aggregation, arrangement and bonding together of constituent RNAs and proteins to form the large ribosomal subunit.
Identifier: GO:0000027
Parent terms: is a protein-RNA complex assembly; part of ribosome assembly; part of ribosomal large subunit biogenesis
Child terms with annotated genes: assembly of large subunit precursor of preribosome (1); mitochondrial large ribosomal subunit assembly (3)
Aspect: biological process
Evidence codes: IBA biological aspect of ancestor; IEA electronic annotation; ISS sequence or structural similarity

Genes annotated directly (10):
- DDB_G0272686 (hypothetical protein): involved in, IBA
- rrs1 (ribosome biogenesis regulatory protein): involved in, ISS
- rpl5 (60S ribosomal protein L5): involved in, IBA
- bxdc1 (brix domain-containing protein): acts upstream of or within, ISS | involved in, IEA
- bxdc2 (brix domain-containing protein): acts upstream of or within, ISS | involved in, IBA; IEA
- DDB_G0279205 (CAATT-binding protein): acts upstream of or within, ISS
- DDB_G0267572 (hypothetical protein): involved in, IBA; IEA
- mrt4 (mRNA turnover protein 4): involved in, IEA
- mdn1 (type A von Willebrand factor domain-containing protein): involved in, IEA; IBA
- fsjB (rRNA methyltransferase): involved in, IBA

Further genes annotated to more specific terms (4):
- DDB_G0293938 (hypothetical protein)
- eIF6 (eukaryotic translation initiation factor 6)
- DDB_G0268990 (hypothetical protein)
- DDB_G0295715 (NOL1/NOP2/Sun family protein)
